MAX K562 HG19
Homo sapiens, ChEA3, ENCODE ChIP-seq library

Content: genes bound by the factor in one ENCODE ChIP-seq experiment

Putative targets (3513):
AARS2, AATF, ABCA11P, ABCA17P, ABCA3, ABCB10, ABCB6, ABCB8, ABCE1, ABCF2, ABCF3, ABCG1, ABHD11, ABHD13, ABHD17A, ABHD17B, ABHD2, ABHD4, ABR, ABRAXAS2, ACAD10, ACAD8, ACAD9, ACADS, ACADSB,
ACADVL, ACAP2, ACAP3, ACBD7, ACCS, ACER3, ACLY, ACOT7, ACOT9, ACP1, ACP2, ACSF3, ACSM3, ACTL6B, ACTL8, ACTN1, ACTN2, ACTR6, ACVR1B, ACY1, ACY3, ADAD2, ADAM10, ADAM17, ADAMTS10,
ADAMTS6, ADARB2-AS1, ADAT3, ADCK1, ADCK5, ADGRD1, ADH5, ADK, ADNP, ADNP2, ADRB2, ADSL, ADSS2, AEBP2, AEN, AFF4, AGL, AGPAT4, AGPAT5, AGPS, AGTRAP, AHCYL1, AHCYL2, AIFM1, AIMP2,
AIP, AK1, AK2, AKAP10, AKAP11, AKAP7, AKAP8L, AKIP1, AKR1A1, AKT1S1, AKTIP, ALAD, ALAS1, ALDH3A2, ALDH4A1, ALDOA, ALG14, ALG3, ALG5, ALG6, ALG8, ALKBH2, ALKBH3, ALKBH4, ALOXE3,
ALPK1, AMDHD2, AMER1, AMIGO1, AMMECR1L, AMPD2, AMZ2P1, ANAPC1, ANAPC10, ANAPC16, ANAPC5, ANAPC7, ANGEL1, ANK2, ANKEF1, ANKMY2, ANKRA2, ANKRD10, ANKRD12, ANKRD18DP, ANKRD27, ANKRD34A, ANKRD37, ANKRD63, ANLN,
ANO9, ANP32B, ANTKMT, ANTXR2, ANXA6, AP1AR, AP1B1, AP1S2, AP2A2, AP2B1, AP3B1, AP3D1, AP3M2, AP3S1, AP4M1, AP5Z1, APBB3, APEH, APEX1, APLP1, APOBEC3B, APOC1, APOL1, APOM, APRT,
AQP10, AQP8, AQR, ARAP3, ARCN1, AREL1, ARF6, ARFGAP1, ARFGAP3, ARFGEF2, ARG2, ARHGAP11A, ARHGAP33, ARHGAP45, ARHGDIA, ARHGEF10, ARHGEF16, ARHGEF18, ARL16, ARL2, ARL2-SNX15, ARL2BP, ARL3, ARL4A, ARL8A,
ARMC2, ARMC6, ARMCX3, ARMCX5-GPRASP2, ARMCX6, ARPC1A, ARRDC4, ARSK, ARX, ASAP1, ASB13, ASB8, ASCC2, ASH2L, ASNSD1, ASPH, ASPHD2, ASPSCR1, ATF1, ATF5, ATF6B, ATF7IP2, ATG14, ATG2B, ATG3,
ATG4C, ATG5, ATIC, ATL3, ATN1, ATOSA, ATP10D, ATP13A1, ATP1A1-AS1, ATP5F1D, ATP5F1E, ATP5MC1, ATP5ME, ATP5MK, ATP5PB, ATP5PD, ATP5PO, ATP6V0B, ATP6V0D1, ATP6V0E1, ATP6V0E2, ATP6V1A, ATP6V1B2, ATP6V1C1, ATP6V1G1,
ATP6V1G2, ATP6V1H, ATPAF2, ATR, ATRIP, ATXN2, ATXN3, ATXN7L1, AZIN2, B3GALNT2, B3GALT4, B3GALT6, B3GAT3, B4GALT2, BAG4, BAG5, BAGE, BAGE2, BAGE3, BAGE4, BAGE5, BAIAP2L1, BAK1, BAP1, BATF2,
BAX, BAZ2B, BBS1, BBS10, BBS7, BBX, BCAR3, BCAS2, BCAS3, BCAS4, BCKDHA, BCKDK, BCL2L2, BCL2L2-PABPN1, BCL7C, BCLAF1, BCRP2, BECN1, BEX4, BEX5, BHLHE40, BIRC3, BLCAP, BLOC1S1, BLOC1S3,
BLTP3A, BLVRB, BLZF1, BMI1, BMP1, BMP2K, BMS1P4, BNIP3, BNIP3L, BPHL, BRCA1, BRCA2, BRD3, BRD7, BRIX1, BRMS1, BROX, BRPF1, BSG, BTBD2, BTBD7, BTD, BTRC, BUB1, BUB3,
BUD13, BZW1, C1GALT1, C1GALT1C1, C1QBP, C1QL4, C1QTNF2, C2CD2, C5AR2, CAB39, CACYBP, CAD, CADPS2, CAGE1, CAHM, CALB2, CALU, CAMK1, CAMK1D, CAMKK1, CAMTA1, CAND1, CAND2, CANT1, CAPN7,
CAPZA2, CAPZB, CARD8-AS1, CARD9, CARHSP1, CARMIL3, CASC3, CASP2, CASP9, CASTOR3P, CAT, CATSPERD, CAV1, CAVIN1, CBFA2T2, CBFA2T3, CBLC, CBLL1, CBR1, CBX3, CBX5, CBY1, CC2D1B, CCDC107, CCDC12,
CCDC124, CCDC126, CCDC136, CCDC137, CCDC138, CCDC14, CCDC148, CCDC150, CCDC152, CCDC191, CCDC24, CCDC28A, CCDC40, CCDC47, CCDC51, CCDC6, CCDC61, CCDC69, CCDC71, CCDC74A, CCDC78, CCDC86, CCDC88C, CCDC9, CCNB1,
CCNE2, CCNO, CCNT1, CCNYL1, CCP110, CCR4, CCRL2, CCSER2, CCT3, CCT4, CCT6A3P, CCZ1, CCZ1B, CD164, CD164L2, CD274, CD320, CD33, CD47, CD59, CD80, CD81, CDADC1, CDC14A, CDC23,
CDC27, CDC42BPG, CDC42EP1, CDC42EP2, CDC42SE1, CDC45, CDC50A, CDC6, CDC73, CDCA4, CDCA5, CDH24, CDHR1, CDIPT, CDK11A, CDK11B, CDK16, CDK4, CDK5R1, CDK5RAP1, CDK5RAP3, CDK7, CDKL3, CDV3, CEBPA,
CEBPD, CEBPZ, CELA2A, CENPC, CENPF, CENPH, CENPK, CENPM, CENPP, CENPQ, CENPU, CENPV, CEP131, CEP162, CEP170, CEP170B, CEP19, CEP44, CEP55, CEP72, CEP76, CEP83, CEP95, CERS5, CERS6,
CES3, CETN1, CFAP263, CFAP57, CFAP74, CFDP1, CGN, CHAF1A, CHAF1B, CHCHD1, CHCHD10, CHCHD6, CHD2, CHD6, CHDH, CHERP, CHIC2, CHMP2A, CHMP4B, CHMP4C, CHP1, CHRAC1, CHTF8, CIAO2B, CIAPIN1,
CILK1, CILP2, CINP, CIPC, CIRBP, CIRBP-AS1, CISD1, CISD2, CKAP4, CKLF, CKLF-CMTM1, CKS1B, CLASP2, CLCN5, CLCN6, CLCN7, CLDN7, CLIC2, CLIC3, CLK2, CLN3, CLN6, CLTCL1, CLUH, CLUHP3,
CMC1, CMC4, CMPK2, CMTR2, CNDP2, CNOT4, CNOT9, CNP, CNPPD1, CNPY2, CNPY3, CNST, COA4, COA5, COA7, COASY, COG8, COL18A1, COL6A4P1, COMMD10, COMMD3, COMMD3-BMI1, COMMD4, COMMD6, COMMD8,
COMMD9, COMTD1, COPB1, COPG2, COPS7A, COPS7B, COPS9, COQ10B, COQ4, COQ5, COQ8A, COQ9, CORO7, CORO7-PAM16, COX17, COX18, COX20, COX5A, COX6A2, COX6B1, CPA6, CPD, CPEB1, CPEB3, CPOX,
CPSF2, CPSF4, CPT1A, CRBN, CRCP, CREB1, CREB3L1, CREB3L4, CRELD1, CRK, CRKL, CROT, CRTC1, CRTC3, CS, CSAG1, CSK, CSNK1D, CSNK1G1, CSNK1G3, CSRP1, CSRP2, CSTB, CSTF1, CSTF3,
CT45A1, CT45A6, CTC1, CTCFL, CTDP1, CTDSPL2, CTHRC1, CTNNBL1, CTPS1, CTSA, CTSB, CTSC, CTSD, CTSF, CTSH, CTU2, CUL4A, CUL9, CUTA, CUX1, CWC15, CWC25, CWF19L1, CXCL10, CXCL2,
CXCL3, CYB561, CYB561A3, CYB561D2, CYB5B, CYB5D1, CYB5R2, CYB5R4, CYFIP1, CYP4V2, CYRIB, CYTH3, CYTIP, DAAM1, DARS1, DARS2, DAZAP1, DBF4, DBI, DBP, DCAF11, DCAF13, DCAF17, DCAF4, DCAF5,
DCAF6, DCAF7, DCAKD, DCDC1, DCK, DCP1A, DCP1B, DCTD, DCTN2, DCTN3, DCTN5, DCTPP1, DCUN1D1, DDIT3, DDOST, DDX1, DDX10, DDX18, DDX19A, DDX19B, DDX20, DDX21, DDX23, DDX31, DDX39A,
DDX39B, DDX3X, DDX4, DDX42, DDX5, DDX50, DDX51, DDX54, DEAF1, DEGS1, DELE1, DENND10P1, DENND1B, DENND2C, DENND5A, DENND6A, DENR, DEPDC1B, DEPDC4, DEPDC7, DERL3, DESI1, DESI2, DFFA, DHCR24,
DHCR7, DHDDS, DHFR2, DHODH, DHRS1, DHRS11, DHRSX, DHTKD1, DHX15, DHX34, DHX35, DHX40, DHX8, DIABLO, DIAPH1, DICER1, DIDO1, DIMT1, DIS3L2, DISP1, DISP2, DKC1, DKKL1, DLEC1, DLG4,
DLL4, DLST, DLX2, DMAC2L, DMAP1, DMRTB1, DNA2, DNAAF1, DNAAF10, DNAAF19, DNAAF2, DNAAF5, DNAH9, DNAJA1, DNAJA2, DNAJA3, DNAJB1, DNAJB9, DNAJC11, DNAJC12, DNAJC16, DNAJC22, DNAJC24, DNAJC27, DNAJC27-AS1,
DNAJC28, DNAJC8, DNAJC9, DNAL1, DNALI1, DNASE2, DNLZ, DNM1, DNM2, DNMT3A, DOCK8, DOHH, DOK1, DOK3, DOK4, DOLK, DONSON, DPAGT1, DPH2, DPH3, DPP3, DPP7, DPY19L3, DPY30, DRAP1,
DRC2, DRC5, DRC9, DRG1, DRG2, DSCC1, DSN1, DSTN, DSTYK, DTWD2, DUS2, DUS3L, DUSP18, DUSP23, DUSP9, DVL2, DYM, DYNC1I1, DYNC1LI2, DYNLT3, DYRK1A, DYRK1B, DYRK3, DZIP3, E2F6,
E2F8, EAF1, EARS2, EBLN3P, EBNA1BP2, ECE2, ECHDC3, ECHS1, ECI1, ECM1, EEA1, EEF1A2, EEF1AKMT2, EEF1AKMT3, EEF1D, EEF2K, EFCAB11, EFCAB6, EFCAB7, EFNA4, EFR3B, EFTUD2, EGLN2, EGR4, EHD2,
EHHADH, EIF1B, EIF1B-AS1, EIF2AK2, EIF2AK4, EIF2B1, EIF2B3, EIF2B5, EIF2S2, EIF3B, EIF3D, EIF3F, EIF3G, EIF3H, EIF3K, EIF4A1, EIF4A3, EIF4B, EIF4E, EIF4E2, EIF4EBP1, EIF4EBP3, EIF4G1, EIF4H, EIF5A,
EIF5A2, ELAVL3, ELF4, ELK3, ELMOD1, ELMOD2, ELOC, ELOVL2, ELOVL3, ELOVL7, ELP4, EMC1, EMC2, EMC8, EMID1, EML1, EML4, ENC1, ENGASE, ENKUR, ENO1, ENO1-AS1, ENOPH1, ENOSF1, ENTPD3,
ENTPD4, ENTREP3, EP400, EP400P1, EPB41, EPB41L2, EPB41L4B, EPB41L5, EPC1, EPG5, EPHX1, EPM2A, EPM2AIP1, EPN1, ERCC3, ERCC5, ERCC6, ERI1, ERI3, ERN1, ERO1B, ERP29, ERP44, ERRFI1, ERVFRD-1,
ERVK13-1, ESCO2, ESF1, ESPL1, ESS2, ETAA1, ETFA, ETHE1, EXD1, EXD3, EXO5, EXOC1, EXOC4, EXOC7, EXOC8, EXOSC3, EXOSC5, EXOSC6, F2RL2, FAAH2, FAF1, FAHD2B, FAM110A, FAM111A, FAM114A1,
FAM117B, FAM120B, FAM124B, FAM149B1, FAM162A, FAM168B, FAM171A2, FAM174B, FAM204A, FAM24B, FAM3C, FAM43A, FAM76A, FAM86FP, FAN1, FARS2, FARSB, FASN, FASTKD4, FBL, FBLN2, FBXL15, FBXL2, FBXL20, FBXL5,
FBXL6, FBXO21, FBXO3, FBXO32, FBXO34, FBXO36, FBXW8, FCF1, FCHO1, FCHSD1, FCHSD2, FDPS, FDX2, FDXACB1, FDXR, FECH, FEN1, FEV, FGD2, FGF13, FGF14-IT1, FGF9, FHIP1A, FIBP, FICD,
FKBP14, FKBP15, FLAD1, FLNB, FLYWCH1, FMNL1, FMNL3, FNDC3B, FNDC4, FNIP1, FOSB, FOSL1, FOSL2, FOXA3, FOXK2, FOXM1, FOXRED2, FPGT, FPGT-TNNI3K, FRA10AC1, FRAT1, FSBP, FSIP1, FTX, FUCA1,
FUCA2, FUNDC2, FUNDC2P2, FXYD4, FYRD1, G2E3, G6PC3, GAA, GABPB1, GABPB1-IT1, GADD45A, GALNS, GALNT11, GALNT18, GAMT, GAN, GAPDH, GAS5, GATAD1, GATC, GATD1, GBF1, GCAT, GDA, GDAP2,
GDF15, GDI2, GDPD3, GEMIN2, GEMIN5, GEMIN7, GEMIN8, GEN1, GET3, GET4, GFPT1, GFRA3, GFUS, GGA2, GGACT, GGCT, GGCX, GGH, GGT7, GHRL, GINS1, GINS4, GIPC1, GIPC3, GJC2,
GJC3, GLA, GLB1, GLB1L, GLB1L2, GLCE, GLIPR1L2, GLT8D1, GLTP, GLUD2, GLYR1, GMFG, GNAO1, GNB1, GNB1L, GNB5, GNG12, GNL2, GNL3, GNL3L, GNPDA1, GNPTG, GNS, GOLGA2, GOLGA5,
GOLGA8A, GOLIM4, GOLPH3L, GON4L, GOSR2, GOT1, GP1BB, GPAA1, GPAM, GPAT4, GPATCH11, GPATCH3, GPATCH8, GPC2, GPC6, GPCPD1, GPD1, GPD1L, GPN3, GPR155, GPR161, GPR176, GPR180, GPR19, GPRASP3,
GPRC5B, GPS1, GPSM1, GPSM2, GRAMD1A, GRAMD1C, GRAP2, GRB2, GRIK4, GRK4, GRN, GRPEL2, GRWD1, GSEC, GSTM2, GSTM4, GSTP1, GSTT1, GSTZ1, GTF2A1, GTF2B, GTF2F2, GTF2H1, GTF2H2C, GTF2H2C_2,
GTF2H3, GTF2H5, GTF2IRD1, GTF3A, GTF3C1, GTF3C2, GTF3C3, GTF3C4, GTF3C6, GTPBP4, GTPBP8, GTSF1, GUF1, GUSBP1, GUSBP4, GYPE, GZMM, H2AC12, H2AC13, H2AC16, H2BC12, H2BC9, H4C3, H4C5, HADH,
HAGHL, HARS1, HASPIN, HAUS1, HAUS4, HAUS5, HBP1, HBQ1, HCFC1R1, HCFC2, HCG11, HDAC2, HDAC4, HDHD5-AS1, HEATR1, HEBP1, HECA, HECTD2, HECTD3, HELB, HELQ, HELZ, HEMK2, HEPH, HERC1,
HERC5, HERPUD1, HERPUD2, HES1, HES4, HES6, HEXA, HGS, HIBADH, HIC1, HIF1A, HIGD2A, HINFP, HINT2, HIRA, HLA-E, HLCS, HLF, HLTF, HLX, HMGA1, HMGB3, HMGCL, HMGN1, HMGN4,
HMGXB3, HMGXB4, HMOX2, HNRNPA1, HNRNPA1P10, HNRNPA3, HNRNPC, HNRNPDL, HNRNPF, HNRNPH2, HNRNPH3, HNRNPL, HNRNPM, HNRNPR, HNRNPU, HNRNPUL1, HNRNPUL2, HNRNPUL2-BSCL2, HOMER3, HOXB6, HOXB7, HOXC13, HPCAL4, HPD, HPS1,
HPS3, HPS5, HRAS, HS2ST1, HS3ST3A1, HSCB, HSD11B1L, HSD17B10, HSDL1, HSF2BP, HSP90B1, HSPA1L, HSPA8, HSPA9, HSPBAP1, HSPD1, HSPE1, HSPE1-MOB4, HTATIP2, HTR5A, HTR7P1, HVCN1, HYAL3, HYCC1, HYCC2,
HYDIN, HYKK, IARS1, ICAM4, ICAM5, ICE1, ICE2, IDE, IDH3B, IDH3G, IDS, IDUA, IER3, IER3IP1, IER5L, IFITM5, IFRD1, IFRD2, IFT140, IFT20, IFT22, IFT38, IFT46, IFT56, IFT81,
IFT88, IGF2BP3, IGSF3, IKBIP, IKZF3, IKZF5, IL12A, IL17RC, IL4I1, ILF3, IMP3, IMP4, IMPACT, INCA1, ING4, ING5, INO80, INO80B, INO80B-WBP1, INO80D, INSIG1, INTS5, IP6K1, IP6K2, IPMK,
IPO13, IPO4, IPO7, IQCB1, IQGAP2, IRF2BPL, IRF9, ISL2, ISOC2, ITCH, ITGA5, ITGAV, ITM2A, ITPR1, ITPRIPL1, ITPRIPL2, IVNS1ABP, IZUMO2, JADE1, JADE3, JKAMP, JMJD6, JMY, JPX, JRKL,
KANK2, KASH5, KAT5, KATNAL1, KBTBD8, KCNG1, KCNG3, KCNH1, KCNH4, KCNJ11, KCNJ6, KCNK15, KCNK5, KCNN4, KCNQ5, KCTD17, KCTD18, KCTD2, KDM3A, KDM4C, KDM4D, KDM5A, KDM6A, KEAP1, KHDRBS1,
KHSRP, KIAA0586, KIAA0825, KIAA1191, KIAA1328, KIAA1586, KIAA1958, KIDINS220, KIF13B, KIF14, KIF17, KIF20B, KIF22, KIF23, KIF2A, KIF2C, KIF4A, KIF9, KIFC2, KIFC3, KIT, KLF1, KLF11, KLF15, KLF16,
KLF3, KLF9, KLHDC3, KLHDC4, KLHL12, KLHL17, KLHL18, KLHL2, KLHL21, KLHL22, KLHL26, KLHL28, KLHL32, KLHL36, KLHL7, KMT2E, KMT2E-AS1, KPNA3, KPNA4, KPNB1, KRIT1, KRR1, KRT10, KRT8, KYAT1,
L2HGDH, LACTB, LACTB2, LAMP1, LAMTOR1, LAP3, LAPTM4B, LARP1B, LARS2, LAS1L, LASP1, LATS2, LBH, LCAT, LCLAT1, LCN12, LCORL, LDB1, LDHA, LDHAL6A, LDHAL6B, LDHD, LDLR, LEKR1, LENG1,
LEO1, LEPROTL1, LETM1, LETMD1, LGALS12, LHFPL5, LIG3, LIG4, LIMA1, LIMD1, LIN54, LIN7C, LINC-PINT, LINC00221, LINC00240, LINC00471, LINC00494, LINC00520, LINC00652, LINC00921, LINS1, LIPC, LLGL2, LLPH, LMAN2L,
LMBR1L, LMCD1, LMLN, LMNB1, LONP1, LPIN2, LPXN, LRATD2, LRBA, LRCH1, LRGUK, LRIF1, LRRC24, LRRC36, LRRC56, LRRC58, LRRC8A, LRRC8B, LRRC8E, LRRIQ3, LSM4, LSM7, LTA4H, LTK, LTV1,
LUC7L2, LUC7L3, LY6E, LY75, LY75-CD302, LYRM4, LYSMD3, LYSMD4, LZTFL1, LZTR1, M6PR, MACO1, MACROD1, MAD2L1BP, MAFG, MAFK, MAGEA1, MAGEA12, MAGEB2, MAGEC2, MAGOHB, MAK16, MALT1, MAN1B1, MANEAL,
MANSC1, MAP2K3, MAP2K4, MAP2K5, MAP2K7, MAP3K11, MAP3K8, MAP4K1, MAP4K2, MAP4K3, MAPK1, MAPK3, MAPK8IP3, MAPKAPK5, MAPRE1, MAPRE2, MAPRE3, MAPT, MARCHF6, MARCHF7, MARCHF8, MARCKSL1, MARF1, MARS1, MAST3,
MASTL, MAT2A, MAT2B, MATCAP2, MATR3, MAX, MAZ, MBLAC2, MBOAT2, MBTD1, MBTPS1, MCCC1, MCCC2, MCM2, MCM7, MCM8, MCMBP, MCOLN1, MCRIP1, MCU, MCUB, MCUR1, MDM4, MDN1, MDP1,
ME1, MEA1, MED1, MED13, MED18, MED22, MED23, MED25, MED27, MED28, MED31, MED4, MED6, MEF2B, MEGF9, MELK, MELTF, MEPCE, MEST, METAP1D, METRNL, METTL1, METTL16, METTL18, METTL23,
METTL25B, METTL2A, METTL2B, METTL3, METTL4, METTL6, METTL8, MEX3D, MFAP1, MFGE8, MFN2, MFSD1, MGA, MIAT, MICAL1, MICAL2, MICAL3, MICOS10, MID1IP1, MIEF2, MIER2, MIF, MIGA1, MILIP, MIMS1,
MINDY1, MINDY2, MIPEP, MIR1208, MIR1282, MIR1306, MIR142, MIR144, MIR1469, MIR148A, MIR17, MIR17HG, MIR18A, MIR1908, MIR1915, MIR19A, MIR19B1, MIR20A, MIR223, MIR3143, MIR3175, MIR3178, MIR3180-4, MIR3189, MIR320A,
MIR326, MIR337, MIR338, MIR3618, MIR3651, MIR3652, MIR3912, MIR3917, MIR3928, MIR4252, MIR4258, MIR4441, MIR4442, MIR4453, MIR4519, MIR451A, MIR451B, MIR4665, MIR4716, MIR4732, MIR4736, MIR4738, MIR4750, MIR4754, MIR611,
MIR632, MIR762, MIR92A1, MIR92B, MIRLET7I, MIS18A, MITF, MKLN1, MLH1, MLLT1, MLNR, MLX, MLXIP, MMAA, MMAB, MMADHC, MMEL1, MMS19, MMS22L, MNAT1, MNT, MNX1-AS1, MOB2, MOK, MORC1,
MORC2, MORN1, MORN4, MOSPD1, MPDU1, MPHOSPH6, MPP1, MPV17, MPZL3, MRC2, MREG, MRM1, MRM3, MRPL10, MRPL11, MRPL15, MRPL22, MRPL24, MRPL28, MRPL32, MRPL36, MRPL37, MRPL39, MRPL40, MRPL43,
MRPL44, MRPL45, MRPL45P2, MRPL48, MRPL58, MRPL9, MRPS10, MRPS11, MRPS14, MRPS15, MRPS18C, MRPS21, MRPS25, MRPS27, MRPS31, MRTO4, MS4A13, MSL2, MSN, MSRB2, MSTO1, MT1X, MT2A, MTCH1, MTCH2,
MTCP1, MTDH, MTERF1, MTERF3, MTERF4, MTF2, MTHFD1, MTHFD1L, MTHFD2, MTHFR, MTHFSD, MTM1, MTMR10, MTR, MTRF1, MTRR, MUC1, MUTYH, MVK, MXD1, MXD3, MXD4, MXI1, MYBBP1A, MYBL1,
MYL12A, MYO18A, MYO19, MYO1D, MYO1F, MYO9A, MYSM1, MZT1, NAA10, NAA11, NAA35, NAA40, NAA50, NABP2, NACA2, NACA4P, NACC2, NADK, NADK2, NAGLU, NAGPA, NAMPT, NAP1L5, NAPA, NAPB,
NARF, NARS1, NARS2, NAT10, NAT8B, NAT9, NAXE, NCAPG, NCAPG2, NCAPH2, NCCRP1, NCEH1, NCKAP1L, NCKIPSD, NCOA3, NDC1, NDFIP1, NDOR1, NDRG3, NDUFA11, NDUFA7, NDUFA9, NDUFAB1, NDUFAF1, NDUFAF4,
NDUFB10, NDUFB5, NDUFB6, NDUFB8, NDUFS6, NDUFS8, NDUFV3, NEBL, NECAP2, NEFH, NEK3, NEK4, NELFA, NELFB, NELFCD, NEMF, NEMP1, NENF, NES, NEU1, NEU3, NEURL2, NEUROD4, NF2, NFATC2IP,
NFE2, NFE2L1, NFKB2, NFKBID, NFKBIL1, NFKBIZ, NFX1, NFYC, NIFK, NIPAL3, NIPSNAP3B, NIT1, NKAIN1, NKIRAS2, NLE1, NLRP14, NLRP4, NMD3, NME1, NME1-NME2, NME2, NME6, NME7, NME9, NMRAL1,
NMUR1, NOC2L, NOC3L, NOC4L, NOCT, NOD1, NOL6, NOL7, NOL8, NOM1, NOMO2, NOMO3, NOP10, NOP14, NOP16, NOP56, NOS1AP, NOSIP, NOTCH2NLA, NPEPPS, NPHP1, NPL, NPM1, NPM3, NPPA-AS1,
NPRL3, NPTN, NPTX1, NPY1R, NQO1, NR1D1, NR1D2, NR6A1, NRAS, NRBF2, NRDC, NRG2, NRG4, NSA2, NSDHL, NSG2, NSL1, NSMCE1, NSMCE3, NSMF, NSRP1, NSUN2, NSUN3, NSUN5, NSUN6,
NT5C3A, NT5DC2, NT5DC3, NTAQ1, NTHL1, NTMT1, NTRK1, NUB1, NUCB2, NUCLEOLIN, NUDC, NUDCD1, NUDCD3, NUDT13, NUDT14, NUDT16L1, NUDT18, NUDT21, NUDT22, NUDT5, NUDT9, NUMA1, NUP133, NUP188, NUP205,
NUP210, NUP214, NUP35, NUP62, NUP85, NUS1, NVL, NXN, OAF, OAS3, OAZ1, OAZ2, ODAD1, ODC1, OFD1, OGA, OGDH, OGDHL, OIP5, OIP5-AS1, OLA1, OMA1, OPA1, OPRD1, OR52A5,
ORC3, ORMDL3, OS9, OSBPL1A, OSBPL3, OSBPL5, OSBPL7, OSGEP, OST4, OSTC, OSTF1, OTUB2, OTUD1, OTULIN, OVCA2, P4HA3, PAAF1, PABIR1, PABIR3, PABPC1, PACC1, PACRGL, PACSIN1, PADI4, PAF1,
PAFAH2, PAGE1, PAICS, PAIP2, PAK1IP1, PAK4, PALB2, PALD1, PAPSS1, PARK7, PARL, PARN, PARP10, PARP14, PARP16, PARP6, PARS2, PBLD, PBRM1, PBXIP1, PC, PCBP1, PCBP1-AS1, PCCB, PCGF3,
PCGF5, PCID2, PCK2, PCLAF, PCNA-AS1, PCNT, PCNX1, PCOLCE, PCOTH, PDCD1, PDCD2, PDCD6IP, PDE12, PDE3B, PDE4A, PDE6D, PDE8A, PDHA1, PDHB, PDIA4, PDIA5, PDIA6, PDK3, PDS5B, PDSS1,
PDXDC1, PDZD7, PECR, PELI1, PELI2, PEMT, PER1, PER3, PES1, PET117, PEX12, PEX13, PEX19, PEX26, PFAS, PFDN2, PFKM, PFN1, PGAP2, PGAP3, PGGT1B, PGP, PGPEP1, PGRMC2, PGS1,
PHB2, PHC3, PHF20, PHF21A, PHKG2, PHLDA1, PHOSPHO1, PI4K2B, PI4KA, PI4KB, PIAS1, PIAS2, PIAS3, PICALM, PICK1, PIGA, PIGG, PIGL, PIGN, PIGP, PIGQ, PIGT, PIGW, PIH1D1, PIK3CA,
PIK3CG, PIK3IP1, PIK3R3, PIK3R4, PIM3, PIN4, PINX1, PIP4K2C, PIP4P1, PIP5K1A, PITHD1, PKD2L2, PKLR, PKNOX1, PKP2, PLA2G12A, PLA2G6, PLAGL2, PLAT, PLCB2, PLCG2, PLCXD1, PLD2, PLD3, PLD6,
PLEKHA1, PLEKHF1, PLEKHF2, PLEKHG4, PLEKHH1, PLEKHH3, PLEKHJ1, PLEKHM3, PLEKHO2, PLLP, PLOD1, PLPBP, PLPP7, PLS1, PLXNB2, PM20D2, PML, PMM2, PMS2, PMVK, PNISR, PNMA3, PNN, PNO1, PNPLA6,
PNPLA8, PNPO, PNPT1, POC1A, PODXL2, POGK, POGLUT3, POGZ, POLA1, POLA2, POLD2, POLE3, POLE4, POLG, POLL, POLM, POLR1B, POLR1E, POLR1F, POLR1G, POLR1H, POLR2B, POLR2C, POLR2E, POLR2F,
POLR2J, POLR2J3, POLR2K, POLR2M, POLR3A, POLR3C, POLR3D, POLR3F, POLR3G, POLR3K, POM121, POM121C, POMT2, PON3, POP1, POP4, POP5, PPA1, PPAN, PPAN-P2RY11, PPAT, PPCS, PPFIA1, PPHLN1, PPIA,
PPIC, PPIE, PPIH, PPP1R13L, PPP1R14C, PPP1R15A, PPP1R15B, PPP1R16B, PPP1R2, PPP1R27, PPP1R3D, PPP1R3E, PPP2CB, PPP2R1B, PPP2R3B, PPP2R3C, PPP2R5D, PPP2R5E, PPP3CC, PPRC1, PPT1, PQBP1, PRCC, PRDM1, PRDX1,
PRDX3, PRDX4, PRDX6, PRECSIT, PRELID1, PREPL, PRICKLE1, PRIM2, PRKAA1, PRKAB1, PRKAR1B, PRKAR2B, PRKRIP1, PRMT1, PRMT2, PRMT3, PRMT9, PRORP, PRORSD1P, PRPF18, PRPF19, PRPF3, PRPF6, PRRC2C, PRRT3,
PRRT4, PRRX2, PRXL2B, PSAT1, PSD3, PSD4, PSMA1, PSMA5, PSMA6, PSMB10, PSMB3, PSMB6, PSMB7, PSMC1, PSMC3, PSMD13, PSMD6, PSMD9, PSME1, PSME2, PSME3, PTBP1, PTDSS1, PTDSS2, PTGER1,
PTGES2, PTGES3, PTGR2, PTMA, PTMS, PTP4A2, PTPDC1, PTPN22, PTPRN2, PTPRS, PTRH1, PTRH2, PTRHD1, PUF60, PUM1, PUM3, PUS1, PUS7, PUS7L, PUSL1, PWP1, PWP2, PXK, PYCR1, PYCR2,
PYM1, QKI, QRFP, QRICH1, QRSL1, QSOX2, QTRT1, QTRT2, R3HCC1, RAB10, RAB11B, RAB11FIP1, RAB11FIP2, RAB18, RAB21, RAB24, RAB27A, RAB28, RAB29, RAB31, RAB32, RAB33B, RAB34, RAB3B, RAB3GAP2,
RAB3IL1, RAB3IP, RAB40B, RAB40C, RAB4A, RAB4B, RAB4B-EGLN2, RAB5C, RAB6B, RABGGTB, RABL2A, RABL2B, RAC2, RACGAP1, RAD1, RAD23A, RAD50, RAD51, RAD51C, RAD54B, RAD9A, RAD9B, RADIL, RAET1K, RALB,
RALGAPA1, RALGDS, RALGPS1, RAMAC, RAN, RANBP1, RANBP2, RANBP6, RANGAP1, RANGRF, RAP2C, RARA, RARS1, RARS2, RASAL2, RASGRP1, RASGRP4, RASSF6, RB1, RBBP4, RBBP6, RBBP7, RBBP9, RBFOX2, RBL1,
RBM15, RBM15B, RBM18, RBM19, RBM3, RBM33, RBM34, RBM4, RBM5, RBM6, RBMX2, RC3H2, RCAN1, RCBTB1, RCC2, RCCD1, RCE1, RCL1, RDH11, RDH13, RDM1, RECQL4, REL-DT, RELB, RELL1,
RELL2, REPIN1, RETREG2, REV1, REV3L, REXO2, REXO4, RFC1, RFC4, RFESD, RFK, RFX1, RFXAP, RGL2, RGS16, RGS5, RGS9, RHBDD1, RHCG, RHEB, RHEBL1, RHOH, RHOT2, RICTOR, RIDA,
RILPL2, RING1, RINT1, RIOK1, RIOK2, RIOX2, RLF, RLN3, RMI2, RMND1, RMRP, RNASEH1, RNASEH1-DT, RNASEH2A, RNASEK, RND1, RNF103-CHMP3, RNF114, RNF130, RNF144A, RNF145, RNF166, RNF167, RNF181, RNF185,
RNF187, RNF215, RNF32, RNF34, RNF44, RNF8, RNFT2, RNH1, RNMT, RNPC3, RNPS1, RNU6ATAC, RO60, ROR2, RP2, RPA1, RPA2, RPE, RPF2, RPGR, RPIA, RPL10, RPL10A, RPL13A, RPL13AP5,
RPL14, RPL19, RPL22, RPL23A, RPL24, RPL30, RPL31, RPL35A, RPL36A, RPL36A-HNRNPH2, RPL39L, RPLP2, RPP25, RPPH1, RPRD1A, RPRD1B, RPS12, RPS16, RPS19BP1, RPS21, RPS24, RPS26, RPS27L, RPS28, RPS29,
RPS6KA4, RPS6KA5, RPSA, RPSA2, RPUSD4, RRAGB, RRAGC, RRM2, RRN3, RRP1, RRP12, RRP15, RRP1B, RRP7A, RRP7BP, RSAD1, RSU1, RTCA, RUNDC3A, RUNX1, RUSC1-AS1, RUSC2, RUVBL1, RWDD1, RWDD3,
RYBP, RYR1, S100A13, S100A6, S100Z, SACK1A, SACK1G, SACM1L, SAE1, SAMD9, SAMM50, SAMSN1, SAP30, SAR1A, SARS2, SART1, SASS6, SAXO6, SAYSD1, SC5D, SCAF11, SCAMP3, SCAP, SCARB2, SCARNA16,
SCFD2, SCN5A, SCO1, SCO2, SCPEP1, SCRN3, SCYL3, SDC1, SDF2L1, SDF4, SDSL, SEC11C, SEC14L1, SEC16A, SEC22A, SEC22B, SEC23IP, SEC24A, SEC24C, SEC63, SECISBP2L, SEH1L, SEL1L, SELENOT, SELPLG,
SEMA7A, SENP1, SENP5, SEPSECS, SEPTIN5, SEPTIN7P2, SEPTIN7P9, SERAC1, SERBP1, SERHL2, SERP1, SERPINB1, SERPINF1, SERTAD2, SETD3, SETD6, SETDB1, SETMAR, SEZ6, SF3A1, SF3A2, SF3B1, SFT2D2, SFT2D3, SFXN2,
SFXN3, SFXN4, SGMS1, SGO1, SGSH, SGSM1, SGTA, SH2B3, SH2D2A, SH2D3A, SH3BP1, SH3GL1, SH3GLB2, SHC1, SHMT1, SHPRH, SHQ1, SIAH1, SIGLEC17P, SIK3, SIKE1, SIN3B, SIRAL1, SIRT1, SIRT2,
SIRT6, SKA1, SKIC3, SLBP, SLC12A4, SLC12A7, SLC12A9, SLC13A3, SLC16A1, SLC16A6, SLC19A1, SLC20A1, SLC25A1, SLC25A10, SLC25A13, SLC25A16, SLC25A25, SLC25A32, SLC25A33, SLC25A38, SLC25A39, SLC25A40, SLC25A43, SLC25A46, SLC25A51,
SLC25A6, SLC26A11, SLC26A2, SLC26A5, SLC27A1, SLC2A10, SLC2A4, SLC2A8, SLC30A6, SLC31A2, SLC33A1, SLC33A2, SLC35A4, SLC35A5, SLC35B2, SLC35B3, SLC35E3, SLC35E4, SLC35G1, SLC35H1, SLC36A1, SLC37A3, SLC37A4, SLC38A1, SLC38A10,
SLC38A5, SLC38A6, SLC38A7, SLC39A1, SLC39A11, SLC39A3, SLC39A8, SLC39A9, SLC3A2, SLC45A2, SLC45A4, SLC49A4, SLC52A2, SLC60A2, SLC6A9, SLC71A1, SLC71A3P, SLC7A5, SLC7A5P1, SLC7A5P2, SLC9A7P1, SLC9B1, SLCO4A1, SLF1, SLIRP,
SLTM, SLX9, SMAD2, SMAGP, SMAP2, SMARCA4, SMARCC1, SMCR8, SMG5, SMG6, SMG8, SMG9, SMIM11, SMPD2, SMTN, SMU1, SMUG1, SMYD2, SMYD4, SMYD5, SNAI1, SNAI3-AS1, SNAP29, SNAPC2, SNAPIN,
SNAR-G2, SNHG1, SNHG15, SNHG20, SNHG4, SNHG7, SNHG8, SNIP1, SNORA14B, SNORA17A, SNORA17B, SNORA24, SNORA48, SNORA50C, SNORA52, SNORA70, SNORA80B, SNORA84, SNORA9, SNORD101, SNORD104, SNORD105, SNORD25, SNORD26, SNORD27,
SNORD28, SNORD29, SNORD30, SNORD31, SNORD42B, SNORD44, SNORD45A, SNORD45C, SNORD4A, SNORD74, SNORD75, SNORD76, SNORD77, SNORD78, SNORD79, SNORD88C, SNORD93, SNRNP25, SNRNP27, SNRNP48, SNRPA, SNRPE, SNX10, SNX19, SNX30,
SNX4, SNX5, SNX8, SOCS1, SOCS2, SOCS4, SOCS5, SOHLH1, SOHLH2, SORBS1, SORD, SORT1, SOX12, SP110, SP140L, SPAG17, SPAG8, SPAG9, SPAST, SPATA13, SPATA24, SPATA2L, SPATA4, SPATA7, SPC25,
SPEF1, SPG11, SPG21, SPG7, SPHK1, SPHK2, SPIN1, SPIN3, SPIN4, SPNS1, SPNS2, SPO11, SPOCD1, SPOP, SPPL2B, SPPL3, SPRY1, SPRYD4, SPTBN4, SPTSSA, SRBD1, SRD5A1, SRD5A3, SRGN, SRM,
SRP14, SRP19, SRP68, SRPK1, SRRM2, SRRM3, SRSF1, SRSF10, SRSF6, SRSF7, SRSF9, SRXN1, SS18L2, SSR1, SSR2, SSR3, ST3GAL3, ST3GAL4, ST6GAL1, ST6GALNAC3, STAG3, STAG3L4, STAM, STAT1, STAT6,
STK25, STK26, STK35, STK4, STK40, STMN1, STOM, STOML2, STRADB, STRBP, STRIP2, STT3A, STT3B, STX10, STX4, STX5, STXBP5L, STYK1, SUB1, SUGP2, SUGT1P3, SULT1A2, SUMF1, SUMO1, SUMO1P1,
SUMO3, SUN1, SUOX, SUPT3H, SUPV3L1, SURF6, SUSD6, SUV39H1, SUZ12, SVOP, SWT1, SYCE2, SYCE3, SYNC, SYNCRIP, SYNGAP1, SYNJ1, SYNJ2, SYNJ2BP, SYNJ2BP-COX16, SYNRG, SYP, SYT10, SYTL2, SYVN1,
TAB1, TACO1, TAF1, TAF11, TAF12, TAF13, TAF15, TAF1C, TAF4, TAF4B, TAF5L, TAF6L, TAF9B, TALDO1, TAOK3, TAPT1-AS1, TASOR, TASOR2, TASP1, TATDN2, TATDN3, TBC1D10A, TBC1D13, TBC1D15, TBC1D17,
TBC1D19, TBC1D20, TBC1D22A, TBC1D25, TBC1D5, TBC1D7, TBC1D8B, TBCCD1, TBCE, TBCEL, TBK1, TBL1X, TBL2, TCEAL4, TCEAL8, TCEANC, TCEANC2, TCERG1, TCF25, TCFL5, TCL1B, TCP11, TCTA, TCTN2, TDG,
TDP2, TEAD3, TEF, TEKT4P2, TELO2, TENT2, TENT4A, TEP1, TERT, TESK1, TESK2, TET2, TEX10, TEX11, TEX22, TFAM, TFAP4, TFB1M, TFB2M, TFIP11, TFPT, TGDS, TGFB1, TGFBR1, TGS1,
THADA, THAP12, THAP3, THAP4, THAP5, THAP7, THAP7-AS1, THAP8, THAP9, THNSL1, THOC2, THOP1, THRAP3, THSD1P1, THUMPD2, TIAL1, TICAM1, TIFA, TIGD5, TIMELESS, TIMM10, TIMM13, TIMM22, TIMM44, TIMM9,
TIMMDC1, TIMP1, TINF2, TIPARP, TIPE1, TJAP1, TJP1, TK1, TK2, TLE3, TLE6, TM7SF2, TM9SF1, TMBIM1, TMC7, TMC8, TMCC1, TMCC2, TMCO1, TMED1, TMED7, TMED7-TICAM2, TMEM101, TMEM107, TMEM115,
TMEM116, TMEM131, TMEM131L, TMEM132A, TMEM132E, TMEM134, TMEM135, TMEM140, TMEM141, TMEM147, TMEM14A, TMEM14B, TMEM160, TMEM164, TMEM167A, TMEM169, TMEM175, TMEM181, TMEM183A, TMEM183BP, TMEM184A, TMEM184C, TMEM185B, TMEM186, TMEM208,
TMEM232, TMEM234, TMEM33, TMEM38A, TMEM39B, TMEM44, TMEM53, TMEM54, TMEM62, TMEM65, TMEM67, TMEM79, TMEM80, TMEM87A, TMEM97, TMF1, TMPPE, TMPRSS9, TMSB15B, TMT1A, TMTC4, TMX3, TNFRSF14, TNFRSF21, TNFRSF8,
TNFSF9, TNKS2, TNRC18, TNRC6B, TOB2P1, TOGARAM1, TOLLIP, TOMM20, TOMM20L, TOMM22, TOMM34, TOMM5, TOMM70, TONSL, TOP1, TOP3A, TOP3B, TOR1A, TP53BP2, TP53TG1, TPCN2, TPD52, TPD52L2, TPD52L3, TPH2,
TPP2, TPPP3, TPST1, TPT1, TPTEP1, TRAF2, TRAF3, TRAIP, TRAP1, TRAPPC2, TRAPPC2L, TRAPPC6A, TRAPPC8, TREML2, TRIAP1, TRIB2, TRIM28, TRIM37, TRIM44, TRIM56, TRIM62, TRIP11, TRIP6, TRMT10B, TRMT10C,
TRMT13, TRMT2A, TRMT5, TRMT6, TRMT61A, TRNAU1AP, TRNT1, TRPC3, TRPC4AP, TRPM7, TRPT1, TRUB2, TSC2, TSC22D4, TSEN15, TSEN2, TSLIG1, TSLIG3A, TSN, TSNAX, TSNAX-DISC1, TSPAN31, TSPOAP1, TSPYL2, TSR1,
TSR2, TTC1, TTC14, TTC21B, TTC3, TTC33, TTC39B, TTC4, TTC8, TTC9C, TTF1, TTF2, TTI1, TTI2, TTLL11, TTLL5, TTYH2, TUBA1B, TUBA1C, TUBAL3, TUBB2A, TUBB2B, TUBB4B, TUBGCP4, TUG1,
TUSC2, TUT7, TVP23B, TWSG1, TXLNA, TXLNG, TXN, TXN2, TXNDC11, TXNDC16, TXNDC17, TXNDC2, TXNIP, TXNL1, TXNRD1, TYW1, U2AF1, U2AF2, U2SURP, UAP1L1, UBA3, UBA52, UBA6, UBAC1, UBAP2,
UBAP2L, UBASH3A, UBB, UBE2B, UBE2D3, UBE2D4, UBE2E3, UBE2G1, UBE2G2, UBE2Q1, UBE2S, UBE2T, UBE2V1, UBE2V2, UBE3D, UBE4A, UBFD1, UBN1, UBR1, UBR2, UBR5, UBTD1, UBXN10, UBXN6, UBXN8,
UCHL3, UCHL5, UCK2, UCP2, UFD1, UFSP1, UFSP2, UGT8, UHRF2, UIMC1, ULK3, UNC50, UNC5B, UNC79, UNG, UNK, UNKL, UPF2, UPF3B, UQCR11, UQCRC1, UQCRFS1, URB1, URB2, URGCP,
URM1, UROD, USO1, USP14, USP15, USP19, USP2, USP20, USP25, USP28, USP3, USP30, USP31, USP34, USP36, USP37, USP45, USP46, USP53, USP6NL, USP9X, USPL1, UTP11, UTP14A, UTP18,
UTP20, UTP23, UTP25, UTP3, UTP4, UTP6, UVRAG, UVSSA, UXT, VAC14, VAPA, VAV1, VCF1, VCF2, VCPKMT, VDAC2, VENTXP7, VEZT, VGF, VMA22, VMAC, VMP1, VPS11, VPS26A, VPS26C,
VPS28, VPS29, VPS33A, VPS35, VPS37B, VPS37C, VPS41, VPS4A, VPS50, VPS53, VPS8, VSIG10L, VTA1, VTI1B, VTRNA1-2, VTRNA1-3, VWA8, WASHC2A, WASHC2C, WASHC2EP, WASHC4, WBP11, WBP2, WDFY1, WDFY2,
WDPCP, WDR18, WDR24, WDR36, WDR4, WDR43, WDR53, WDR55, WDR6, WDR62, WDR7, WDR70, WDR74, WDR76, WDR77, WDR83, WDR89, WDSUB1, WDTC1, WEE1, WFDC3, WIPI1, WIZ, WNT11, WNT9B,
WSB1, WSB2, WTAP, WWP2, XIST, XK, XKR9, XPO7, XPOT, XRCC1, XRCC3, XRCC5, XRN2, XRRA1, XTBD1, XYLB, XYLT2, YAE1, YBX1, YDJC, YIF1B, YIPF2, YIPF4, YKT6, YLPM1,
YPEL1, YRDC, YTHDC2, YTHDF1, YTHDF3, YWHAH, ZBED1, ZBED6, ZBTB10, ZBTB24, ZBTB3, ZBTB35, ZBTB37, ZBTB39, ZBTB40, ZBTB41, ZBTB48, ZC2HC1A, ZC3H11A, ZC3H18, ZC3H4, ZC3H7B, ZC3HC1, ZCCHC4, ZCCHC7,
ZCCHC9, ZCRB1, ZCWPW1, ZFAT, ZFP36, ZFP91, ZFP91-CNTF, ZFPM1, ZFR, ZFTRAF1, ZFYVE1, ZFYVE16, ZFYVE27, ZFYVE9, ZGPAT, ZKSCAN1, ZMAT1, ZMAT3, ZMAT5, ZMIZ2, ZMYM2, ZNF133, ZNF136, ZNF143, ZNF148,
ZNF16, ZNF174, ZNF18, ZNF202, ZNF205, ZNF207, ZNF211, ZNF212, ZNF213, ZNF221, ZNF225, ZNF227, ZNF229, ZNF239, ZNF248, ZNF25, ZNF251, ZNF253, ZNF254, ZNF263, ZNF266, ZNF268, ZNF271P, ZNF28, ZNF280A,
ZNF280D, ZNF284, ZNF285, ZNF292, ZNF296, ZNF3, ZNF300, ZNF300P1, ZNF317, ZNF318, ZNF32, ZNF322, ZNF324, ZNF326, ZNF331, ZNF333, ZNF335, ZNF337, ZNF33A, ZNF33B, ZNF343, ZNF346, ZNF347, ZNF35, ZNF354A,
ZNF397, ZNF419, ZNF431, ZNF432, ZNF44, ZNF440, ZNF443, ZNF445, ZNF45, ZNF451, ZNF460, ZNF467, ZNF468, ZNF473, ZNF485, ZNF501, ZNF510, ZNF518B, ZNF521, ZNF525, ZNF540, ZNF551, ZNF554, ZNF557, ZNF561,
ZNF562, ZNF563, ZNF571, ZNF573, ZNF576, ZNF579, ZNF580, ZNF581, ZNF582, ZNF585A, ZNF587, ZNF589, ZNF593, ZNF594, ZNF595, ZNF597, ZNF598, ZNF600, ZNF611, ZNF620, ZNF621, ZNF628, ZNF630, ZNF664, ZNF684,
ZNF695, ZNF696, ZNF70, ZNF703, ZNF706, ZNF718, ZNF74, ZNF749, ZNF76, ZNF761, ZNF767P, ZNF771, ZNF778, ZNF783, ZNF785, ZNF789, ZNF791, ZNF804B, ZNF805, ZNF808, ZNF813, ZNF815P, ZNF843, ZNF846, ZNF883,
ZNF92, ZNHIT2, ZNHIT6, ZNRF1, ZNRF2, ZSCAN2, ZSCAN21, ZSCAN30, ZSCAN9, ZSWIM1, ZWINT, ZYG11A, ZZZ3
